Organism: Homo sapiens
Source: Harmonizome dataset Pathway Commons Protein-Protein Interactions
Set type: interacting protein
Association: protein-protein associations from low-throughput or high-throughput protein-protein interaction data
Measurement: association by data aggregation

Genes (23):
- CCNB1 (cyclin B1)
- CDC25C (cell division cycle 25C)
- CDK1 (cyclin dependent kinase 1)
- CDK2 (cyclin dependent kinase 2)
- CDKN1A (cyclin dependent kinase inhibitor 1A)
- EGR1 (early growth response 1)
- ESR1 (estrogen receptor 1)
- GADD45A (growth arrest and DNA damage inducible alpha)
- GADD45G (growth arrest and DNA damage inducible gamma)
- GADD45GIP1 (GADD45G interacting protein 1)
- MAP2K3 (mitogen-activated protein kinase kinase 3)
- MAP2K6 (mitogen-activated protein kinase kinase 6)
- MAP2K7 (mitogen-activated protein kinase kinase 7)
- MAP3K4 (mitogen-activated protein kinase kinase kinase 4)
- MAP3K5 (mitogen-activated protein kinase kinase kinase 5)
- MAX (MYC associated transcriptional regulator X)
- PCNA (proliferating cell nuclear antigen)
- PPARA (peroxisome proliferator activated receptor alpha)
- PPARD (peroxisome proliferator activated receptor delta)
- PPARG (peroxisome proliferator activated receptor gamma)
- TAF1 (TATA-box binding protein associated factor 1)
- UBC (ubiquitin C)
- UBD (ubiquitin like modifier D)

Gene list: GADD45B
growth arrest and DNA-damage-inducible, beta. This gene is a member of a group of genes whose transcript levels are increased following stressful growth arrest conditions and treatment with DNA-damaging agents. The genes in this group respond to environmental stresses by mediating activation of the p38/JNK pathway. This activation is mediated via their proteins binding and activating MTK1/MEKK4 kinase, which is an upstream activator of both p38 and JNK MAPKs. The function of these genes or their protein products is involved in the regulation of growth and apoptosis. These genes are regulated by different mechanisms, but they are often coordinately expressed and can function cooperatively in inhibiting cell growth. [provided by RefSeq, Jul 2008] (NCBI Entrez Gene Database, 4616)
Link: http://www.ncbi.nlm.nih.gov/gene/4616
